Organism: Homo sapiens
Source: Rat Genome Database disease ontology annotations
Evidence codes: EXP inferred from experiment; IAGP association of genotype and phenotype; ISS sequence or structural similarity

Genes annotated directly (7):
- SRP54 (signal recognition particle 54): EXP from CTD; IAGP from ClinVar PMID:25741868
- SBDS (SBDS ribosome maturation factor): EXP from CTD; IAGP from ClinVar; IAGP from ClinVar PMID:12496757; 9 more | susceptibility, IAGP from OMIM
- SERPINI2 (serpin family I member 2): ISS from MouseDO
- EFL1 (elongation factor like GTPase 1): IAGP from ClinVar PMID:25741868
- SRP19 (signal recognition particle 19): IAGP from ClinVar
- DNAJC21 (DnaJ heat shock protein family (Hsp40) member C21): EXP from CTD; IAGP from ClinVar PMID:25741868
- WAC (WW domain containing adaptor with coiled-coil): IAGP from ClinVar PMID:25741868

Disease: Shwachman-Diamond syndrome
A syndrome characterized by exocrine pancreatic insufficiency, bone marrow failure and skeletal abnormalities.
Identifier: DOID:0060479
Synonyms: congenital lipomatosis of pancreas; metaphyseal chondrodysplasia, Shwachman type; pancreatic insufficiency and bone marrow dysfunction; SDS; SDS1; Shwachman-Bodian-Diamond syndrome
Parent terms: is a metaphyseal dysplasia; is a exocrine pancreatic insufficiency; is a lipomatosis; is a Congenital Bone Marrow Failure Syndromes
